Gene list: ear morphogenesis (GO:0042471)
Species: Danio rerio
Database: FishEnrichr library GO Biological Process 2018
Set type: genes annotated to a Gene Ontology biological process

Genes (24):
- atp1b2b (ATPase Na+/K+ transporting subunit beta 2b)
- chd7 (chromodomain helicase DNA binding protein 7)
- eya1 (EYA transcriptional coactivator and phosphatase 1)
- eya4 (EYA transcriptional coactivator and phosphatase 4)
- fgf3 (fibroblast growth factor 3)
- gsdmeb (gasdermin Eb)
- hmx2 (H6 family homeobox 2)
- hmx3a (H6 family homeobox 3a)
- igfbp3 (insulin like growth factor binding protein 3)
- irx1a (iroquois homeobox 1a)
- jag1b (jagged canonical Notch ligand 1b)
- lmx1bb (LIM homeobox transcription factor 1, beta b)
- otop1 (otopetrin 1)
- otx1 (orthodenticle homeobox 1)
- pdzd7a (PDZ domain containing 7a)
- pdzd7b (PDZ domain containing 7b)
- slc12a2 (solute carrier family 12 member 2)
- smo (smoothened, frizzled class receptor)
- tbx1 (T-box transcription factor 1)
- tmie (transmembrane inner ear)
- ush1c (Usher syndrome 1C)
- veph1 (ventricular zone expressed PH domain-containing 1)
- whrna (whirlin a)
- whrnb (whirlin b)
